Frontal pole, layer 2/3
Mus musculus (genes given as human orthologs), Harmonizome dataset Allen Brain Atlas Adult Mouse Brain Tissue Gene Expression Profiles

Set type: tissue
Association: gene-tissue associations by differential expression of gene across tissues
Measurement: gene expression by in situ hybridization

High expression (1184):
ARF5, MST1R, AIP, PALM3, DPY19L1, SYNGR4, ZBTB12, TNNC1, USP12, DPYSL2, RAB1A, SLC43A3, TNKS2, EIF4A2, KCNV1, CFAP90, REPS2, RAB12, XPNPEP1, CHD5, ITSN2, PCLO, MPHOSPH9, CARNMT1, STAU2,
VAPA, NOL4L, CORO1B, COMMD3, ARHGEF17, TPR, TUBGCP2, GPR158, CHD1L, ZC2HC1A, CTNND2, SPIN1, SNX10, BRK1, LSM1, TPPP, CELSR2, CKAP5, BEND7, UBR3, EVI5, ACTR1A, DRAP1, HOXC8, SH3BGRL3,
PEX26, NCF4, PEBP1, CAVIN3, PACS1, WIPI2, SSNA1, FAM234B, IRF2BPL, FUBP3, OSTM1, ZNF688, BLTP3B, CASC3, TSPAN7, RBM44, MAST3, PPIC, RAP1GAP2, IPO7, SV2B, HOXA5, GLI3, ATRX, NRN1L,
FGF9, RMP64, RRAGD, CAPN5, KLHL2, SPCS1, PCDHGB5, COX4I1, NANOG, COTL1, DERL3, TMEM50A, CDK11A, RPTOR, DMAC1, RELCH, NCOR2, ESF1, NACC1, HERC4, DCTN3, FBXO22, DLGAP2, BDKRB1, DHX40,
CDCA8, KAT7, EIF1AY, RAB11FIP2, DUSP9, SPRED3, PCSK2, EP300, TUSC2, RAPH1, MTA2, SMIM7, CTDNEP1, LRRC41, THSD7B, POLB, AURKC, PHRF1, LARP6, CENPC, H2AC15, TMEM151A, PAK1, LRRC4C, GADD45A,
PTGR1, NME7, PCDHGB6, OLFM2, RTL6, TLNRD1, TMOD1, ZFP91, ADNP, GATAD2B, MRAS, BORCS6, NOCT, ZNF143, MCTS1, NOL4, RINL, UGT2A3, SNW1, CAP1, BOD1, CLK3, WDR48, ZSCAN12, ATOH8,
RALGAPA1, FRAT1, POLG, TXN2, MAGI2, GPAM, EDN2, ARHGEF11, DCLK2, DPF1, TMEM106B, CGGBP1, LTBR, HERC3, LUC7L2, CUX2, NAA25, UVRAG, DNAJB14, DYNC1H1, ATP8B2, NEB, KDELR1, EIF3A, WWC1,
ABHD14A, PPM1K, FAM219B, DVL2, FYB1, PCDHB8, NOS2, ADAP1, FKBP15, CFAP36, FAM124A, SORL1, DNAL4, SPAG7, BTRC, C5orf34, GLG1, PCDH10, IMP3, MAGEA11, KLHL28, TRPM5, CCT5, IFT140, NOAZFP,
FXN, PXMP4, TSN, SPACA4, EPHA3, C15orf40, CDK9, PFKL, CDC26, KRTDAP, MMACHC, ATP6V1B2, ECHDC2, INSM2, SGSM3, TTLL1, CERS4, ZNF287, CPNE8, BMF, LACTB2, FFAR4, CTDSPL, MED28, LIMCH1,
RUFY2, KRT34, CAMK1, STRAP, AKAP13, CLIP1, C4orf46, LRRC8D, DOLPP1, HOXC12, SRPK2, MIDN, TMCO6, PPP3CC, PPP1R37, NPHP1, EXTL1, FAM131B, MARCHF9, TTPAL, KCNMA1, MYO9A, ZNF518B, SORCS3, DAPP1,
TTC13, GNG4, UBE2D1, BSDC1, ACBD5, ABCA13, GGA2, TAF4, INTS6, CDHR1, DNAJC8, KLF12, NDRG3, ITGAV, CAMSAP2, TAF12, SELP, CASP16P, SI, FAM117B, MYBPHL, CDK8, DRP2, SCHIP1, RFX2,
SLC12A6, C11orf87, SP3, RNF146, IRF4, IRF2, DDRGK1, RNMT, STMN2, ATF7IP2, NMB, RNF145, SLC15A3, HNRNPH1, DDIT3, U2SURP, CHST14, SAE1, SS18L2, ZNF292, GNAI1, CDC42SE2, HMGCL, TCAP, KLRG2,
PNN, ZDHHC24, RSBN1, FER1L5, EIF3C, TICRR, UBR7, TUBGCP6, CETN1, SLC61A1, MITF, UBA7, GOLGA2, AJAP1, BRI3, SMAD6, ZNF558, CIRBP, DDO, DNAJC4, S1PR3, NUDT4, DESI1, XAB2, PNISR,
ZBTB41, TTLL7, MRPS17, GPR3, AGO1, RBM15, CD53, RBM7, OTUD4, THG1L, BCAS2, ZNF799, PDHA1, GOPC, TPRG1L, FBXO11, CD69, ART1, POLR3D, KANK3, GRIA3, ENO1, TPD52L2, RBM5, RGR,
PHTF1, CTBS, KCNN3, SCN10A, KPNA4, GINS1, IMPDH1, TECPR2, SPRY2, APEX2, SP2, MED26, UQCC4, INTS14, OXSM, SPOP, GNB1, CELSR3, PMPCA, AKAP6, EMP2, NQO1, SMTNL1, ZBTB45, GSTM3,
KDM5C, NTN4, PSMA1, PRR14, APC, NSD3, KIAA1549L, ZNF771, DPYD, BBS5, MYO1G, MAP3K10, PSME4, TMEM42, RNF216, CEBPE, PLA2G4B, CACNB3, TULP3, HDDC3, STXBP4, LNPK, CBY1, CLN6, TMEM38A,
HYAL4, TEX38, PTPN20, FXR1, STUM, FGD1, CDH12, TNFAIP8, MAN1A2, NAV1, MAN1C1, SH2B2, CHRM3, RASSF3, CLP1, CABIN1, RAB33A, AVIL, NUDT18, GMEB2, XPO5, SMAP2, VCP, MXD3, NAALADL1,
FAM13C, RICTOR, TMED9, SMARCD1, EPC1, CPA6, SLPI, SLC4A3, MUTYH, POPDC2, GUCY2D, CDKL3, PDLIM7, PRM3, EPB41L2, MED25, OSBPL5, KLF10, MGAT5B, VPS26C, TMA7, CCDC57, TEPSIN, CDCP1, MAFF,
DNASE1L2, ME3, PRKCSH, DBX2, EEPD1, BRME1, SACK1B, CCDC88A, LOC646862, BYSL, KLHL20, FAM168B, PTPN9, ADRA1A, SOX4, RALGAPB, MON1A, GABRA3, RAI1, DHX57, BCLAF3, PURG, SNTG2, RTL1, TXNDC16,
IL2RA, HSPA13, SHLD1, LAT2, ZNF775, BRWD3, LNPEP, PCDHB15, ABCD1, JAKMIP2, MKNK2, PRR14L, OGFOD2, TNFRSF19, FILIP1L, FAM78A, BRCA1, STEAP3, TPI1, TIPE1, UGT1A6, IL1RN, GNL2, GCNT1, CEP20,
EIF4G1, VPS4B, SSB, EOMES, ACO1, COPS5, TRIM6-TRIM34, ZC3H18, FAM171B, TJP1, METTL3, CREB1, VHL, DPYS, TRMU, SEC14L1, FPGS, TADA3, LMLN, RAD23B, LEMD2, LRRC55, WDR70, DAZ2, TMEM40,
PRRG3, KCNB1, MAP3K1, ZNF704, SEC24C, PRMT2IP, ELL, TUT4, RBM34, STOX2, TSSK4, SLC22A25, FBXO44, LIN52, NECAB1, NPFFR2, TIMM29, CSGALNACT1, CCDC93, LRRC14B, PODN, CYB5D1, MAB21L3, ENC1, AMIGO1,
SLC9A9, GP9, ADAD2, SMURF2, RNF7, DPY19L2, MRPL40, PISD, MBNL3, ARHGAP10, CARMIL2, RGMB, RPE, KAT2A, PPP1R3C, TBL1XR1, RASA4, STKLD1, GALNT4, C18orf54, TRIM7, DLGAP1, TTYH1, RPS6KB2, CTU1,
SH3YL1, SOS1, HNRNPUL2, KMT2B, AGTRAP, DPP8, CARMIL1, HEG1, SLC22A8, CKMT2, NCF2, TMEM216, SOAT2, INSYN1, STARD8, MEIS3, SOST, CCAR1, SUSD4, NKPD1, OTOP2, KCTD17, SSR2, RASA2, UBE2O,
B4GALT2, LAMTOR1, ANKRD52, ZFP36L2, NUMB, RIOX1, CXorf66, BORCS8, ZNF266, DGKE, ZDHHC8, PRSS27, PLA2G4E, SHC2, SEC61A2, ZDHHC7, UBA3, UTP18, ZCCHC24, SLC25A21, RFX1, MORN4, CHD3, RAB32, ARPP19,
KEL, TMEM121, HOMER2, HSP90AB1, SFI1, GRM6, ZBED3, EHMT1, MTUS2, LDHC, TRDN, ARGLU1, KIF21B, RDM1, RAB5C, ASIC4, ADAM15, ABHD13, PCDHGB4, KLHL7, UBALD1, AMELY, TBX6, PDHB, QRICH1,
FAM180A, COA8, C17orf58, C5orf47, FFAR3, GZF1, FAM8A1, RUBCN, NEUROD2, ZKSCAN3, TRIM6, CHST7, FASTKD3, NEIL1, SEL1L3, NHLH1, MBD2, TMEM63C, KATNAL1, PIWIL2, CDK17, TBC1D25, LRRC59, CNRIP1, SLC1A4,
DCAF12L2, DNAJA1, TMEM69, KAT6A, POLR1G, PTGES, UBD, TOGARAM1, SETD2, ROCK1, GRIN2B, RBBP9, BANF1, MTM1, LRP4, FLII, EGLN1, FGFBP1, DACT1, PRCC, OSGEP, FOXK1, SCGN, UBTD2, CSRNP3,
TIAL1, KLHL32, TCEAL7, GNGT1, TRPM1, INHA, SLC5A9, CCL11, SMARCC1, CSNK1G1, FYRD1, NRROS, ARFRP1, RSPH14, B3GAT1, RAP1B, SV2A, SEPTIN9, DPEP2, PHF12, HIVEP2, FGG, LRP2, PPIB, FBXW7,
BAZ2A, ARMCX2, LGR5, MAGI3, C5AR2, PUM2, NEUROG3, PRKCB, GDAP1L1, VSIG4, ARHGEF9, PLEKHM3, SMG1, RAB3GAP2, PSRC1, SLC16A8, ADGRL1, KBTBD12, MARS1, HRH3, CDS1, PPFIA1, ZMYND10, SOX30, ZNF322,
PIRT, TYROBP, ATG9A, CRYBG3, GLOD4, VASH1, CALML5, IMP4, PHC2, HYKK, AGO3, ADRA1D, GABRA5, C11orf96, CLCF1, ZC3HAV1, RAB8A, BMP1, ZNF559-ZNF177, ZNF428, LSM3, WDR91, MED13, LCOR, PDIA6,
ADGRB1, ATP1A1, TTC36, HIRA, SSMEM1, SIRPA, PPT2, PCID2, DPP3, CLEC7A, GRB2, FAM216A, CSE1L, PGBDF, SH3PXD2B, HSPA2, TLN2, CCDC175, ZBTB38, FRS2, CSN2, SLFN5, DTWD2, ZNF43, TECRL,
PARD6B, CWC27, FNDC7, RAB33B, SLC50A1, BICRA, SYMPK, DENND1A, BCCIP, POLR2D, NUFIP2, VPS13B, FURIN, TBX2, MGAT4C, SHROOM2, SLC6A2, FANCC, PGK1, MYOD1, SUGT1, H1-3, MLST8, ZFP41, FMN2,
C1orf56, SEL1L, KCNB2, GPR119, FSTL4, OR10W1, PTP4A1, RAB6A, GPATCH11, ARHGAP26, NUDT11, CPD, SLC66A1, DGKI, TRUB2, JMJD1C, RPP25L, ATR, GLMN, DOK1, PAK6, CEP170, CADPS, TES, DNAH8,
KRI1, SMAP1, PRDM4, MCCC1, HAUS2, SAP130, UQCRQ, ZEB2, UGCG, PCDHB5, RUSC1, KCNN4, FOXF2, CDK13, TMED3, CYB5D2, ATG16L1, PCDHGA8, IFRD1, R3HDM1, PIGS, LIPH, TCIRG1, PAK4, RBP2,
CHST15, SYK, KLK12, PPP1R1A, TUFT1, NHERF1, SPECC1L, OR1Q1, RSPH6A, NDNF, LMCD1, DMRT2, ADHFE1, WDR54, ZC3H7B, IPO11, RNF114, CCDC80, MSL3, KLHDC8A, FHIP2A, CNBP, RBFA, LATS1, MET,
ACVR1B, B3GNT3, PLCB1, STK32B, MBD4, JPT1, RGL3, ARHGAP39, STAP1, PCDHGB2, TXLNB, UBP1, ZFP36, DFFB, CCDC17, NAT14, TBC1D8B, THAP12, C17orf75, KDM5B, KIF4A, ANKRD6, OR4C45, ZNF512B, MANSC4,
SP8, BICDL2, SLC30A3, CHIC2, CHKA, TAF7L, ERI1, ARHGAP35, GABBR1, MTIF3, PIK3CG, ARL5A, XRCC4, SELENBP1, ADAMTS19, NUP133, C8orf74, CNTN3, KLHL29, ATXN7L2, APBB3, FAM20C, DPP4, BLOC1S3, TIAM2,
AFP, CYP17A1, NTRK3, TCEAL9, THAP7, ZNF397, GRAMD1B, BMPR1A, MIF4GD, IPO5, SELENOV, ZC3H12D, MED16, KHSRP, H1-2, EGR2, OR1L6, ARID1A, TSC2, ABTB2, EFHD2, R3HDM4, CCBE1, MGAT2, YIPF1,
FOXR1, PSORS1C2, PLP2, STARD3, ADGRF4, CPNE6, CPSF2, KLF3, ARK2C, PRDM16, SOBP, SMAD9, ZNF408, TAGAP, SH3PXD2A, CES3, ADGRB3, PCDHGA10, RRP9, STK31, DHX9, MFSD11, PCDHGA5, FAM193A, PIGN,
CFP, TMEM245, ACRV1, ARC, CASK, CNNM4, CMAS, NXPE3, BRAF, HTRA3, FBXW9, NCDN, RNF133, TSEN2, NECTIN3, RGS7, BSND, TREH, SLC22A1, PMM2, SDF4, ZNF780B, RPL27, KRT71, OPCML,
HSPA12B, THBS1, PRSS57, UBE2D3, SCUBE1, YBX3, ZFTA, CSNK1D, EPHA2, NAB1, PRDM1, MMP23B, VGLL4, ATXN3, CLEC18B, NUDT13, LY6G6C, POFUT4, CES5A, ADGRA2, CATSPERD, CD3G, ING3, ALX4, ZNF672,
RBM20, GNL1, TCOF1, FYB2, PCDHGB3, SPMIP5, CTDSP1, GPRIN1, ADAM12, CERS6, CAPN3, METTL23, CTXN1, NLRP9, TAB1, PAPOLB, GPR34, LRCH2, PIK3CB, GIPC1, LTB, ADIPOQ, TIPE2, FAM184A, ALDOA,
REG3G, TRIM60, LUC7L3, NCKAP1L, GIGYF2, CSDC2, DCPS, LDLRAD4, CELF3, CCNO, ZEB1, VWA3B, CPNE3, HIVEP3, RAB8B, SLC35D3, SF3B5, PCCA, FUT4, RTN4IP1, WLS, PAK1IP1, LY9, SLC38A9, GSDMA,
PPFIBP1, ESPNL, LTK, FTMT, ACTL7B, HLX, DRAM1, SNX7, TYRP1, UBXN1, ATP23, RHOBTB1, CNOT7, TMEM169, ASH1L, SLC10A3, ZNF658, PKN2, IFT70B, GARIN2, COX17, BTG2, SUPV3L1, RYR2, THEMIS,
ZNF76, ENOPH1, CARD6, TAGLN3, STK40, GPR39, TMEM231, DDX46, ARRDC2, SDR42E1, RNF223, BOLA1, OSBPL8, DUSP2, TMEM229A, TEDC1, DCAF13, SLC25A45, ANO4, ALX3, BPNT1, ZNF260, IFT172, POU2F3, PNLIP,
RYR1, PSIP1, WDR12, KRIT1, PROK2, TAF5L, PHF3, DOT1L, C2orf69, SEMA6C, IFT56, MTFP1, HDAC4, MGME1, CCDC185, LHFPL6, PCDHGB7, BATF2, GNB1L, JMJD6, DOCK4, NPAS4, PLEKHG4, PRPH, OR7C1,
MTREX, TMEM114, POGK, MIA3, LPCAT1, TOP1, TOM1L2, OCIAD2, KNG1

Low expression (422):
RBCK1 DPYSL4 METTL14 TMEM50B GPR84 MCM3AP RNF208 PGAM1 REC8 MRPL35 ARHGAP5 CLU TEX36 OTOA SETD7 SLIT2 PNPO APP PGLYRP3 GFY MICU2 ECI2 MRPS22 OMG VWF
OR14J1 WNT1 ALDH1L1 GPRC5C CREB5 PSTPIP2 TMEM9 TRPC4AP PCDHB14 SOX10 MPC1 INTS3 EEF2 IFIT2 HUWE1 PDCL3 IL36A PCDHA12 POLD4 MRPS31 AAMDC SYNCRIP CPXM2 NCOA4 TSLIG3C
TRMT2B SF3B2 CFAP70 HMOX2 OSBPL6 MKLN1 ACTA1 ATP5PO SLC19A1 FAM162A TNFRSF21 PON3 ENKD1 ZDHHC20 MPND CCDC127 SLC36A4 KLHL24 MAP2 RPL5 SEPTIN7 ARV1 BTN1A1 ABHD14B ADAM7
MEIG1 IGFBP2 DLX3 CIMAP2 STUB1 PPP2R1A GALNT6 NUDT21 MAPK9 VDR HDAC1 PRLR CACNA1G GNPNAT1 TRAF7 DNAJC6 ADGRG6 MED31 STMN4 CTTNBP2NL ASCL2 ROGDI SETD5 PPP1R3A ABHD12
ADAMTS1 FGFR4 SEMA4D CPSF3 EMP1 PLLP ZNF410 RRM1 PDILT LPCAT3 TMEM147 AMFR RBM6 CHRNB3 SEMA5B RNF130 CTPS1 SLC38A1 BLMH PLA2G4A BANF2 NGDN NDUFS1 UCMA SFPQ
SLC4A8 NDUFV2 FAM111A ATP5F1A UTP6 ACKR3 PRNP RCAN3 ZNF346 FGF20 SIX2 USH2A RPS24 MRPL20 NEO1 TAS2R4 GFI1B PLSCR3 DDX39B LAMP3 NTF3 CD99L2 AP2S1 PAPOLA CLSPN
FEZ1 ITGBL1 ENDOD1 PLCD1 GUCY2F MFSD6 EI24 RHOD FASN MUC20 FBRS PEG3 UBL5 RPN1 STIM1 HCRT CTDSPL2 GPT2 TSPAN33 SLC25A12 ERP44 SASS6 ING1 OSBPL7 MNS1
USP48 PRKCZ NIPSNAP2 SLC9A7 VARS1 RXRB GPR137 DCAF11 ASB6 CFDP1 PRPF8 MID1 NFX1 CLOCK BEND5 FGFR2 SLC43A1 ANK1 DIP2A OOEP CBX3 KASH5 ACTR10 HAGH QDPR
MPDU1 ATP5PF CATSPERB MPZL1 ANKRD34B ARRDC3 CDCA7 ZNRD2 WNT2B DAAM2 WWOX CIAO1 USP24 ADCY10 CEP162 SH2D6 RAP2C PDK3 SLC25A3 KCTD10 ACTR2 ARHGAP17 MRPS18B VTA1 MAB21L1
KLC2 CMBL ACBD4 KIF5B CDO1 RALGDS FRMD8 AVPI1 ACSF3 SACM1L RPS7 LYNX1 CHGA EIF2B4 IRAK1 NUDT1 LAD1 PTGES3 ZNF3 TACR1 SCNN1G CHN2 WNT10B PRC1 FBXL21P
RRP12 PYCR3 TSPO TOR1AIP1 GOLGA1 STMN3 GRP NIT2 NAT8 TMEM125 PDCD2 ATPSCKMT SEMA7A TOP2A KCNK16 KIAA0930 MYH11 SLC14A2 ZBTB24 HEMK2 GDI2 CEP290 CCDC137 FAM199X KRT18
PDGFRA CCP110 C21orf91 SLC2A5 FGL1 CDH23 VPS37C JAM3 SNRPD2 GPR101 DDX19B RPS6KA5 ECEL1 UBQLN1 NFKBIE PAFAH1B1 MAP3K11 HOXD9 ELAVL3 MOCS2 INSIG1 RPN2 OMD SSR1 DDX39A
CSTA L3MBTL3 HIGD2A MRPL39 GPS2 GOSR1 PICALM MYL6 HOXA9 DUSP26 CD82 PSMC1 MUSTN1 DDX5 NT5DC2 CERS3 CA9 NDUFV3 VPS53 RAB30 DDI2 PTCRA DNM1L PPFIBP2 SDR39U1
ST3GAL3 OR52H1 FIG4 IL1R1 GNB2 GNAS GLTP CLRN3 CCN5 BLOC1S5 KGD4 GAS6 SDF2 BLCAP TRAF2 ZBTB14 MTSS1 MAPK8IP2 RPS8 SLC44A1 NR3C2 CLIC6 E2F6 PHF14 THTPA
DHRS1 ZFAND5 MTRES1 GRIK1 GAS1 NLRP5 CHRNA1 SYT2 CENPF GJB5 CD1D ZCWPW2 RUNX1 SDR16C5 SAV1 DDX31 SPINT1 PTGR2 KLF7 RABEPK SNUPN YIPF6 SLC22A15 ZNF423 RGL2
ZIC2 BRD8 ACTA2 ANKRD24 DSC2 SPCS2 TBCE HSPB7 SIRT2 MBTD1 PLA2G12A POMC EFS THBS4 PTAFR NEU1 ANKRD29 EDF1 MTMR3 TEAD2 MRPS35 AKAP8L NHS UBXN10 SOX2
PRRX2 AHCY CSNK1G2 CCNT2 IQCH TRAPPC3L ELOC RRAGB FZD4 PFN2 NTF4 PAK3 GRIN1 SLC2A1 RBM38 VASH2 COL6A2 DLX5 RBM14 TPP2 PHF20 HEPACAM
